# MP_ABNORMAL_UTERUS_PHYSIOLOGY

Organism: Mus musculus
Source: MSigDB 2026.2.Mm, Mammalian Phenotype Ontology

any functional anomaly of the female muscular organ of gestation in which the developing embryo or fetus is nourished until birth

Members (30):
- F13a1 (coagulation factor XIII, A1 subunit)
- Aqp4 (aquaporin 4)
- Tlr3 (toll-like receptor 3)
- Metrnl (meteorin, glial cell differentiation regulator-like)
- Acsl4 (acyl-CoA synthetase long-chain family member 4)
- Antxr2 (anthrax toxin receptor 2)
- Calcrl (calcitonin receptor-like)
- Ifngr1 (interferon gamma receptor 1)
- Fga (fibrinogen alpha chain)
- Nr4a1 (nuclear receptor subfamily 4, group A, member 1)
- Itgb3 (integrin beta 3)
- Nr1h2 (nuclear receptor subfamily 1, group H, member 2)
- Greb1 (gene regulated by estrogen in breast cancer protein)
- Hcar1 (hydrocarboxylic acid receptor 1)
- Trp63 (transformation related protein 63)
- Ifng (interferon gamma)
- Tcf23 (transcription factor 23)
- Epha1 (Eph receptor A1)
- Adm (adrenomedullin)
- Tnfaip3 (tumor necrosis factor, alpha-induced protein 3)
- Ash1l (ASH1 like histone lysine methyltransferase)
- Abca1 (ATP-binding cassette, sub-family A member 1)
- Esr1 (estrogen receptor 1 (alpha))
- Fgg (fibrinogen gamma chain)
- Adgrg6 (adhesion G protein-coupled receptor G6)
- Tyrobp (TYRO protein tyrosine kinase binding protein)
- Prdm1 (PR domain containing 1, with ZNF domain)
- Cav1 (caveolin 1, caveolae protein)
- Fshr (follicle stimulating hormone receptor)
- Pgr (progesterone receptor)

Exact source: MP:0009671
